Organism: Homo sapiens
Source: Enrichr library PFOCR Pathways 2023
Set type: genes read from a pathway figure of a published paper
Resource: https://pfocr.wikipathways.org/

Genes (10):
MMP2 DVL3 DVL2 LRP5 TCF4 LRP6 AXIN1 MMP7 LEF1 GSK3B

Set: PMC5706385 F6
Study: PMC5706385
